Organism: Homo sapiens
Source: Probes & Drugs

Targets (10):
- TACR1 (tachykinin receptor 1): antagonist; biochemical pActivity 10.05; cellular pActivity 9.1; drug target
- NR3C1 (nuclear receptor subfamily 3 group C member 1): biochemical pActivity 4.67
- FPR1 (formyl peptide receptor 1): cellular pActivity 4.94
- TACR3 (tachykinin receptor 3): cellular pActivity 6.34
- AR (androgen receptor): biochemical pActivity 4.51
- GPR35 (G protein-coupled receptor 35): cellular pActivity 5.21
- OPRD1 (opioid receptor delta 1): biochemical pActivity 4.57
- GPR65 (G protein-coupled receptor 65): cellular pActivity 5.73
- CYP3A4 (cytochrome P450 family 3 subfamily A member 4): biochemical pActivity 7.7
- GPR183 (G protein-coupled receptor 183): cellular pActivity 5.35

Compound: APREPITANT
